Disease: Timothy syndrome type 1
Species: Homo sapiens
Database: Orphanet rare diseases and associated genes
Identifier: ORPHA:595098
Parent terms: is a Timothy syndrome

Associated genes (1):
- CACNA1C (calcium voltage-gated channel subunit alpha1 C): disease-causing germline mutation(s), PMID:15454078
